# SEC2

Organism: Saccharomyces cerevisiae
Source: YeastEnrichr library PPI Hubs BioGRID 2018
Set type: interaction partners of the named gene

Genes (83):
ACT1, AKL1, ARK1, ATG1, BCK1, BLI1, BOS1, BUD27, CBK1, CCR4, CDC28, CMK1, DBF2, DHH1, END3, ERG1, FKH1, FRK1, GCN20, GIN4, HRK1, HRR25, HSL1, IKI3, IME2,
IRE1, ISW1, KAR2, KCC4, KIN28, KIN4, KSP1, KSS1, LPX2, MAD1, MCK1, MET4, MOB2, MYO1, NAB2, NDC80, NDL1, NIP100, OLA1, PDC1, PRK1, PRR1, PUF2, RAD53, RCK1,
RCK2, RIM11, RPT4, SBP1, SCY1, SEC1, SEC10, SEC15, SEC2, SEC21, SEC4, SEC5, SEC8, SED5, SHE9, SKM1, SMY1, SNF1, SPC19, STE20, SWE1, TAF12, TEF4, TPK1, TRS33,
TRS65, TUB1, VAM6, YCK1, YCK2, YHR020W, YPT31, YPT32
